Organism: Candida dubliniensis CD36
Source: Gene Ontology annotations
Aspect: cellular component
Evidence codes: IEA electronic annotation

Genes annotated directly (2):
- ACT1 (actin): located in, IEA
- TOR1 (phosphatidylinositol kinase-related protein kinase): located in, IEA

Further genes annotated to more specific terms (8):
ARE2, CD36_15730, CD36_60900, CHO2, CWH43, ERG11, KAR2, OLE1

GO term: perinuclear region of cytoplasm
Cytoplasm situated near, or occurring around, the nucleus.
Identifier: GO:0048471
Parent terms: is a cellular anatomical structure; part of cytoplasm
Child terms with annotated genes: perinuclear endoplasmic reticulum (8)
